Organism: Homo sapiens
Source: singleCellBase
Tissue: Epithelium

Markers, PMID 32937591 (2):
KRT5 TP63

Cell type: Basal cells, Epithelium
Subtypes: Horizontal basal cells
Papers: Non-neuronal expression of SARS-CoV-2 entry genes in the olfactory system suggests mechanisms underlying COVID-19-associated anosmia
